Ferroptosis drivers, FerrDb: gene and evidence
Organism: Homo sapiens

NEDD4L: NEDD4L facilitates granulosa cell ferroptosis by promoting GPX4 ubiquitination and degradation [NEDD4L inhibits GPX4, GPX4 inhibits Ferroptosis; validated; PMID 36662677] NEDD4L promotes KLF5 degradation and induced cellular ferroptosis [NEDD4L inhibits KLF5, KLF5 inhibits Ferroptosis; validated; PMID 39317954] Meanwhile, knock down of NEDD4L prevented the accumulation of ROS, elevated the level of GSH, reduced the content of MDA in ESCC cells, thereby inhibiting ferroptosis [NEDD4L promotes Ferroptosis; validated; PMID 39557844]
EPHA4: Taken together, these findings suggest that knocking down EphA4 suppresses inflammation by inhibiting ferroptosis [EPHA4 promotes Beclin1, Beclin1 promotes TFR1, TFR1 promotes Ferroptosis; validated; PMID 37056141]
IFI35: IFP35 deficiency inhibits ferroptosis through an Nrf2-dependent mechanism [IFI35 inhibits Nrf2, Nrf2 inhibits Ferroptosis; validated; PMID 37777065]
SHARPIN: SHARPIN Enhances Ferroptosis in Synovial Sarcoma Cells via NF-κB- and PRMT5-Mediated PGC1α Reduction [SHARPIN promotes NF-κΒ, NF-κΒ promotes Ferroptosis, SHARPIN promotes PRMT5, PRMT5 inhibits PGC1α, PGC1α promotes SLC7A11, SLC7A11 inhibits Ferroptosis; validated; PMID 37444594]
BMAL1: Following knockdown of ARNTL, there was a reduction in ferroptosis in renal tubules [BMAL1 promotes Ferroptosis; validated; PMID 37690659]
LINC-ROR: These finding demonstrated that lncRNA ROR silence relieved H/R-stimulated cardiomyocyte ferroptosis though upregulating miR-769-5p [LINC-ROR inhibits miR-769-5p, miR-769-5p inhibits CBX7, CBX7 promotes Ferroptosis; validated; PMID 38157079]
CircHMGA2: Taken together, CircHMGA2 enhanced MI/R injury via promoting ferroptosis and pyroptosis, providing new insights into the treatment of MI/R injury [CircHMGA2 +: NLRP3, NLRP3 promotes Ferroptosis; validated; PMID 37501954]
KLF6: Klf6 knockdown inhibited ferroptosis and played a protective role in H/R-challenged cardiomyocytes [KLF6 promotes ACSL4, ACSL4 promotes Ferroptosis; validated; PMID 37530646]
SMAD4: SMAD4 endows TGF-β1-induced highly invasive tumor cells with ferroptosis vulnerability in pancreatic cancer [SMAD4 inhibits GPX4, GPX4 inhibits Ferroptosis; deduced; PMID 38057506] Silencing SMAD4 inhibits inflammation and ferroptosis in asthma by blocking the IL-17A signaling pathway [SMAD4 promotes IL-17A, IL-17A promotes Ferroptosis; validated; PMID 39643876]
GDF15: Downregulation of GDF15 suppresses ferroptosis and predicts unfavorable prognosis in clear cell renal cell carcinoma [GDF15 promotes Ferroptosis; validated; PMID 38082448]
FLRT2: FLRT2 suppresses bladder cancer progression through inducing ferroptosis [FLRT2 promotes ACSL4, ACSL4 promotes Ferroptosis; validated; PMID 37480224]
MIR605: Overexpression of hsa-miR-605-3p regulated SLC3A2 to promote ICC cell ferroptosis and inhibit proliferation and migration [MIR605 inhibits SLC3A2, SLC3A2 inhibits Ferroptosis; validated; PMID 38028176]
circ_0000140: Knocking down circ_0000140 suppresses OSCC cell chemoresistant phenotypes through the inhibition of ferroptosis [circ_0000140 inhibits miR-527, miR-527 promotes SLC7A11, SLC7A11 inhibits Ferroptosis; validated; PMID 38105907]
BCL6: BCL6 facilitates ferroptosis of GC cells by suppressing FZD7/β-catenin/TP63/GPX4 pathway [BCL6 inhibits FZD7, FZD7 promotes β-catenin, β-catenin promotes TP63, TP63 promotes GPX4, GPX4 inhibits Ferroptosis; validated; PMID 37060074]
SYNPR-AS1: LncFASA promotes ferroptosis via the SLC7A11-GPX4 axis [SYNPR-AS1 inhibits SLC7A11, SLC7A11 promotes GPX4, GPX4 inhibits Ferroptosis; validated; PMID 37955780]
FOSL1: Inhibition of FOSL1 Can Attenuate VSMC Calcification and ROS Generation through Upregulation of SLC7A11 and Inhibiting Ferroptosis [FOSL1 promotes Ferroptosis; validated; PMID 36831172] FOSL1 knockdown significantly decreased the mRNA and protein expression of TFRC, which inhibited the ferroptosis induced by IKE and erastin [FOSL1 promotes TFRC, TFRC promotes Ferroptosis; validated; PMID 39626178]
circSlC8A1: Knockdown of circSlc8a1 inhibited the ferroptosis in the angiotensin II treated H9c2 cells via miR-673-5p/TFRC axis [circSlC8A1 inhibits miR-673-5p, miR-673-5p inhibits TFRC, TFRC promotes Ferroptosis; validated; PMID 38158500]
circUBE2I: Collectively, these findings confirm that circUBE2I sensitizes keratinocytes to ferroptosis upon oxidative stress [circUBE2I promotes Ferroptosis; validated; PMID 37985449]
MIR148A: MiR-148a-3p Promotes Colorectal Cancer Cell Ferroptosis by Targeting SLC7A11 [MIR148A inhibits SLC7A11, SLC7A11 inhibits Ferroptosis; validated; PMID 37686618]
RRAD: RRAD promotes ferroptosis in pancreatic cancer [RRAD promotes Ferroptosis; validated; PMID 36934248]
miR6315: In summary, Smo expression increased during miR-6315 silencing, which may play a role in promoting axon regeneration by inhibiting ferroptosis [miR6315 promotes Ferroptosis; validated; PMID 36946310]
METTL4: METTL4 promoted CLP-induced pulmonary ferroptosis via methylation of Nrf2 [METTL4 inhibits Nrf2, Nrf2 inhibits Ferroptosis; validated; PMID 38224757]
DACH1: DACH1 knockout can resist ferroptosis, whereas DACH1 knockin can enhance it [DACH1 promotes  p53, p53 promotes SLC25A37, SLC25A37 promotes Ferroptosis; validated; PMID 38437058]
RPRM: Intriguingly, RPRM deletion protected the brain and primary neurons against IR-induced ferroptosis [RPRM inhibits CREB, CREB promotes Nrf2,  Nrf2 promotes SCD1, SCD1 inhibits Ferroptosis; validated; PMID 38272326]
tsRNA-5008a: Knockdown of tsRNA-5008a suppressed ferroptosis and diminished myocardial fibrosis [tsRNA-5008a promotes Ferroptosis; validated; PMID 38190870]
